GO term: L-kynurenine:2-oxoglutarate transaminase activity
Species: Bos taurus
Database: Gene Ontology annotations
Description: Catalysis of the reaction: 2-oxoglutarate + L-kynurenine = H2O + kynurenate + L-glutamate. The product 4-(2-aminophenyl)-2,4-dioxobutanoate is converted into kynurenate by a spontaneous reaction. Also acts on 3-hydroxykynurenine to form xanthurenate.
Identifier: GO:0016212
Synonyms: kynurenine-oxoglutarate aminotransferase activity; kynurenine-oxoglutarate transaminase activity
Parent terms: is a transaminase activity
Aspect: molecular function
Evidence codes: IBA biological aspect of ancestor; IEA electronic annotation; ISS sequence or structural similarity

Genes annotated directly (2):
- KYAT3 (kynurenine aminotransferase 3): enables, IEA; ISS; IBA
- AADAT (aminoadipate aminotransferase): enables, IEA; IBA; ISS

Genes annotated directly: enables, IEA (4):
- A0AAA9S9L4
- A0AAF6YGX9
- KYAT1 (kynurenine aminotransferase 1)
- LOC104968656 (kynurenine--oxoglutarate transaminase 1)
